GO term: regulation of zinc ion transport
Species: Bos taurus
Database: Gene Ontology annotations
Description: Any process that modulates the frequency, rate or extent of the directed movement of zinc ions (Zn2+) into, out of or within a cell, or between cells, by means of some agent such as a transporter or pore.
Identifier: GO:0071579
Parent terms: is a regulation of metal ion transport
Regulates: regulates zinc ion transport
Child terms with annotated genes: regulation of zinc ion transmembrane transport (1); negative regulation of zinc ion transport (1)
Aspect: biological process
Evidence codes: IEA electronic annotation

Genes annotated directly (1):
- SLC30A6 (solute carrier family 30 member 6): involved in, IEA

Further genes annotated to more specific terms (1):
- SLC30A1 (solute carrier family 30 member 1)
